Organism: Mus musculus
Source: TFLink, small-scale evidence

Targets (18):
- Casz1 (castor zinc finger 1): chromatin immunoprecipitation assay, inferred by curator [GTRD, TRRUST]; PMID 25654255, 29087512, 27924024
- Cd4 (CD4 antigen): inferred by curator [TRRUST]; PMID 29087512, 17980631
- Cd79a (CD79A antigen (immunoglobulin-associated alpha)): chromatin immunoprecipitation assay, inferred by curator [GTRD, TRRUST]; PMID 11000405, 29087512, 27924024
- Fgfr4 (fibroblast growth factor receptor 4): inferred by curator [TRRUST]; PMID 29087512, 11981041
- Igll1 (immunoglobulin lambda-like polypeptide 1): chromatin immunoprecipitation assay, inferred by curator [GTRD, TRRUST]; PMID 11387214, 29087512, 17363301, 27924024
- Il10 (interleukin 10): inferred by curator [TRRUST]; PMID 19828627, 29087512
- Il2 (interleukin 2): inferred by curator [TRRUST]; PMID 22684523, 29087512
- Il7r (interleukin 7 receptor): chromatin immunoprecipitation assay, inferred by curator [GTRD, TRRUST]; PMID 15944284, 29087512, 27924024
- Myc (Myc proto-oncogene, bHLH transcription factor): chromatin immunoprecipitation assay, inferred by curator [GTRD, TRRUST]; PMID 29087512, 27924024, 20566697
- Nanos2 (nanos C2HC-type zinc finger 2): inferred by curator [TRRUST]; PMID 29087512, 18818879
- Nos2 (nitric oxide synthase 2, inducible): chromatin immunoprecipitation assay, inferred by curator [GTRD, TRRUST]; PMID 27924024, 29087512, 18818879
- Notch1 (notch 1): chromatin immunoprecipitation assay, inferred by curator [GTRD, TRRUST]; PMID 21093322, 29087512, 27924024
- Oprd1 (opioid receptor, delta 1): chromatin immunoprecipitation assay, inferred by curator [GTRD, TRRUST]; PMID 29087512, 11823468, 27924024
- Oprk1 (opioid receptor, kappa 1): inferred by curator [TRRUST]; PMID 29087512, 11092879
- Osr1 (odd-skipped related transcription factor 1): inferred by curator [TRRUST]; PMID 18804520, 29087512
- Oxsr1 (oxidative-stress responsive 1): chromatin immunoprecipitation assay, inferred by curator [GTRD, TRRUST]; PMID 18804520, 29087512, 27924024
- Prom1 (prominin 1): inferred by curator [TRRUST]; PMID 29087512, 25301737
- Rag1 (recombination activating 1): chromatin immunoprecipitation assay, inferred by curator [GTRD, TRRUST]; PMID 29087512, 27924024, 9464529

Transcription factor: Ikzf1 (IKAROS family zinc finger 1)
